Organism: Xenopus tropicalis
Source: Gene Ontology annotations
Aspect: biological process
Evidence codes: IBA biological aspect of ancestor

Genes annotated directly (3):
- git1 (G protein-coupled receptor kinase interacting ArfGAP 1): involved in, IBA
- git2 (G protein-coupled receptor kinase interacting ArfGAP 2): involved in, IBA
- otof (otoferlin): involved in, IBA

Further genes annotated to more specific terms (17):
mx1, ap3d1, synj1, synj2, dnajc6, sncb, snca, dnm3, dnm1, fcho2, dnm2, amph, ston1, sh3gl2, ophn1, nlgn3, sncg

GO term: synaptic vesicle recycling
The trafficking of synaptic vesicles from the pre-synaptic membrane so the vesicle can dock and prime for another round of exocytosis and neurotransmitter release. Recycling occurs after synaptic vesicle exocytosis, and is necessary to replenish presynaptic vesicle pools, sustain transmitter release and preserve the structural integrity of the presynaptic membrane. Recycling can occur following transient fusion with the presynaptic membrane (kiss and run), or via endocytosis of presynaptic membrane.
Identifier: GO:0036465
Parent terms: is a transport; is a establishment of localization in cell; part of synaptic vesicle cycle
Child terms with annotated genes: synaptic vesicle recycling via endosome (1); synaptic vesicle endocytosis (16)
